Organism: Homo sapiens
Source: miEAA, miRTarBase mature

microRNAs (19):
- hsa-miR-1-3p
- hsa-miR-1-5p
- hsa-miR-1228-3p
- hsa-miR-126-3p
- hsa-miR-126-5p
- hsa-miR-137-3p
- hsa-miR-146a-5p
- hsa-miR-221-3p
- hsa-miR-23a-3p
- hsa-miR-31-5p
- hsa-miR-329-3p
- hsa-miR-362-3p
- hsa-miR-448
- hsa-miR-454-3p
- hsa-miR-6072
- hsa-miR-6765-3p
- hsa-miR-6891-3p
- hsa-miR-7152-3p
- hsa-miR-8485

microRNA set: CXCL12
